Organism: Xenopus laevis
Source: Alliance of Genome Resources disease annotations
Evidence codes: IEA electronic annotation

Associated genes (2):
- lsm1.L (LSM1 homolog, mRNA degradation associated L homeolog): implicated via orthology, IEA based on LSM1 (Hsa)
- lsm1.S (LSM1 homolog, mRNA degradation associated S homeolog): implicated via orthology, IEA based on LSM1 (Hsa)

Disease: FICUS syndrome
An autosomal recessive intellectual developmental disorder characterized by dysmorphic facial features, impaired intellectual development, and multisystem features including cardiovascular, urogenital, skeletal, gastrointestinal, and ophthalmologic abnormalities that has material basis in homozygous mutation in the LSM1 gene on chromosome 8p11.
Identifier: DOID:0070793
Synonyms: facial dysmorphism, impaired intellectual development, and cardiac, urogenital, and skeletal anomalies; FICUS
Parent terms: is a autosomal recessive intellectual developmental disorder; is a bone development disease; is a heart disease; is a Facies; is a Urogenital Abnormalities
